Organism: Homo sapiens
Source: Harmonizome dataset PFOCR Pathway Figure Associations 2024
Set type: pathway
Association: protein-pathway associations extracted from figures in published literature
Measurement: association by literature curation

Genes (9):
- SIM1 (SIM bHLH transcription factor 1)
- SH2B1 (SH2B adaptor protein 1)
- AGRP (agouti related neuropeptide)
- LEPR (leptin receptor)
- NTRK2 (neurotrophic receptor tyrosine kinase 2)
- GHSR (growth hormone secretagogue receptor)
- NPY (neuropeptide Y)
- BDNF (brain derived neurotrophic factor)
- CPE (carboxypeptidase E)

Set: PMC10383317__F3
Neuroendocrine Effects on the Risk of Metabolic Syndrome in Children (Pathway Figure Optical Character Recognition, )
Study: PMC10383317
Link: https://pfocr.wikipathways.org/figures/PMC10383317__F3.html
